Organism: Aspergillus nidulans FGSC A4
Source: Gene Ontology annotations
Aspect: molecular function
Evidence codes: IBA biological aspect of ancestor; IEA electronic annotation

Genes annotated directly (2):
- ANIA_03454 (protein pom152): enables, IEA
- ANIA_06143 (protein nup82): enables, IEA

Genes annotated directly: enables, IBA; IEA (8):
- ANIA_05627 (protein sonB)
- ANIA_10112 (nucleoporin)
- ANIA_04293 (protein nup133)
- ANIA_06738 (protein nup170)
- nic96 (linker nucleoporin NIC96)
- ANIA_04499 (protein nsp1)
- ANIA_01190 (protein nup84)
- ANIA_02431 (protein nup49)

Genes annotated directly: enables, IBA (6):
- ANIA_01064 (protein nup57)
- ANIA_01238 (protein nup120)
- ANIA_02086 (FG-nucleoporin NUP159)
- ANIA_05499 (protein mlp1)
- ANIA_09109 (protein nup85)
- ANIA_10002

GO term: structural constituent of nuclear pore
The action of a molecule that contributes to the structural integrity of the nuclear pore complex, a protein-lined channel in the nuclear envelope that allows the transfer of macromolecules.
Identifier: GO:0017056
Synonyms: nucleocytoplasmic transporter activity
Parent terms: is a structural molecule activity
